Relations of Homo sapiens KLHL23 in MSigDB transcription factor motif sets, through Pathway Commons

KLHL23 has its expression controlled by NR3C1; SP1; TCF3; YY1; ZEB1.